Set: hsa-miR-4711-3p
Species: Homo sapiens
Database: Harmonizome dataset TargetScan Predicted Nonconserved microRNA Targets
Link: http://www.targetscan.org/cgi-bin/targetscan/vert_70/targetscan.cgi?mirg=hsa-miR-4711-3p
Set type: microRNA
Association: target gene-microRNA associations predicted using nonconserved miRNA seed sequences
Measurement: association by computational motif search

Genes (418):
IL12B, PLAAT2, ERLN, MXI1, GIPC2, IL16, SPINT4, RNF19B, MAL2, LSMEM1, SCAI, ERVMER34-1, PLSCR1, IDI2, SAMM50, RSRC1, DNAI4, DISC1, NCMAP, PPARG, ZMYM1, SLC47A1, IQCJ, TTR, POTEF,
ZFP90, PCSK5, TRIB2, ISY1, ZDHHC16, MTTP, GSTM3, AP1S2, SLC43A3, TACC2, TENT2, ZNF564, XPOT, SEC61A2, POGLUT2, KRT34, FLG2, PAPPA, CLDN11, TAP2, SLC24A3, USP9Y, ZNF365, TAF4B, CBLN2,
MRPL38, ATG10, FZD6, UBE2V1, PRKD1, ZNF35, KMO, CLCN3, TMEM63A, TRUB2, PEDS1-UBE2V1, BRD3, NCK1, SSX3, MYCL, CAVIN2, RNASE9, MYOZ2, RBPJ, FAM107A, CHCHD10, XRCC2, ANGPT2, ABLIM2, SHISAL2B,
SOX6, SPSB1, LRRTM3, EYS, CDNF, RCAN2, ABO, RPTN, HFM1, USP14, ITIH6, C1RL, OSTM1, SNX22, ADSS2, FAM217A, CCDC102B, C11orf21, AMDHD1, ASB6, TRIM34, TRIML1, SNX11, ZNF681, CT83,
EGLN1, CNPY3, TRIM6-TRIM34, KXD1, ZNF19, KCNN3, C1orf21, FBLN1, PLEKHG4B, USP24, RBM7, NIP7, SEC23A, TCP11L2, DDX28, DRC8, FOXL1, ZDHHC2, C1orf94, SOX9, CDR1, DCDC2, HTR3A, EML1, IMPG1,
SIGLECL1, GSG1, CLEC5A, ZNF439, TBC1D8B, POLR2H, ANKRD28, FEM1A, BCKDHB, FCGR3B, MMRN1, TMEM217, ITGA4, FBXO28, PRDM8, CMTM4, LRRN4, GLYATL1, KLHDC9, ASAP2, EMP2, VPS13A, GUF1, TRAF1, HNF1B,
CHI3L1, IQGAP1, MOSMO, TIRAP, TIPARP, MFAP5, SYNJ2BP, ME1, EML2, CYB5B, TTI1, PLA2G12B, TPPP3, PGD, DIRAS2, METTL6, PIBF1, ZC2HC1A, RLIG1, FAM111B, SP100, PRR23C, GUCD1, ANO5, TMPO,
PDE4B, ABCA9, CAPN2, TMEM212, DNAJC21, ZBTB42, TLE5, ZC3H12B, PATE2, DIO1, GNAQ, FOXF1, RSPO1, NARF, POMT1, RAPGEF5, BTN2A1, ABHD11, TMEM25, CBFA2T3, TSPAN10, CTNND2, WDR26, UQCRFS1, TACR3,
PCDHB9, ERO1B, TNFAIP3, TET1, KIF5C, ZNF599, ZNF680, JDP2, ATXN10, KIR2DL5A, RCSD1, BNIP5, ZNF322, IDH3A, P2RY14, CLDN10, RGL3, ZNF714, ZNF154, ZBED1, TMEM221, TAFA1, TCEAL6, SEC16B, TMEM170B,
TAF1L, MTOR, PKHD1, TMEM14B, TMEM14C, ACSL3, ZNF684, FAM227A, ANKH, LMO7, PTCHD3, HOXA4, CCN3, APLF, KIR2DL5B, PPFIBP2, ASB10, ARHGAP31, COL10A1, FAM180A, IL12RB2, RUNX2, KRTAP1-5, BTF3L4, PLCB4,
GOLGA6L10, AASDHPPT, AHRR, PTTG1IP, RIMKLA, SYNDIG1, LUZP1, C5orf24, TBL1XR1, ARFIP1, PPFIBP1, FGF7, ZNF569, GRHL3, GLRX, ADGRL2, KLK9, ASB9, TNFSF15, ZFPL1, EIF2A, TIGAR, SLC4A4, PPP1R3C, TMPRSS2,
MTUS2, CLEC2D, AARS2, CLIC5, TIMELESS, NIPBL, ZNF627, PA2G4, CKAP2, KDM6A, TEK, VAMP3, C3orf18, NUDT19, LGALSL, NOX4, PLP1, LZTR1, ADIPOR1, YIPF5, ZFHX4, RGS5, SLC17A2, TSR1, DIPK2B,
XPNPEP2, CASQ2, IAPP, WNT16, TSLIG1, POU3F2, FXYD5, CCT3, GRIN3B, SPATA16, ITIH5, PLEKHM3, CRTAC1, FGFR3, SIGLEC6, POFUT3, CHGB, CREG1, THBD, DCAF10, NELFA, ARGFX, UGT3A2, DNAJB7, CPD,
MET, TLR7, SLC39A4, CCDC85A, CDC25C, HUS1, PDS5B, SEMA3G, PBOV1, MRPL43, MPZL2, TRAF3, EPB41L5, PALM2AKAP2, EPB41L3, PEX5L, IL1R1, PMP2, ZNF367, KBTBD12, ZNF37A, ZNF490, SRSF8, FAM167A, NAB1,
HPCAL4, CCDC88A, OAS2, ZNF33A, CD93, ASB15, ST14, RHCE, SLC35A2, OBI1, SBNO2, CAPZA1, SLC1A3, ADAMTS9, SERINC3, ONECUT2, ENO4, IQSEC3, ZEB1, PON1, KCMF1, CREBRF, DNAJC10, SH3TC2, FEN1,
SACK1A, STIP1, SLC39A9, ING3, TRIM62, FLRT2, C2CD4C, LINC02897, ASPH, IHH, ACTR3C, RGS18, EIF1AX, GAGE8, CCR3, CDPF1, ZNF835, CD300LD-AS1, UBE4A, FKBP5, BAZ2A, ADGRF3, DCTN4, SLC24A4, REM2,
PRDM10, TCF24, LRRK2, RSRP1, ARHGEF17, MAB21L3, PAGR1, NUDT13, CERK, HTR2C, TC2N, TBL2, CCDC3, LIMCH1, EIF5A2, MPC2, ZNF586, DNALI1
